GO term: crossover junction DNA endonuclease activity
Species: Candidozyma auris
Database: Gene Ontology annotations
Description: Catalysis of the endonucleolytic cleavage at a junction such as a reciprocal single-stranded crossover between two homologous DNA duplexes (Holliday junction).
Identifier: GO:0008821
Synonyms: crossover junction endodeoxyribonuclease activity; crossover junction endoribonuclease activity; endodeoxyribonuclease RUS activity
Parent terms: is a DNA endonuclease activity, producing 3'-phosphomonoesters
Aspect: molecular function
Evidence codes: IEA electronic annotation

Genes annotated directly (1):
- B9J08_003488: enables, IEA
